# GOBP_FEMALE_MEIOTIC_NUCLEAR_DIVISION

Organism: Homo sapiens
Source: MSigDB 2026.2.Hs, GO biological process

female meiotic nuclear division

Members (26):
TOP2A SPIRE1 SKA3 FMN2 DDB1 MEIKIN SKA2 RBM46 BRME1 TUBB8 MEIOB EREG PTEN WEE2 HSF2BP DCAF13 SPIRE2 ORC4 MEIOC SKA1 DMC1 WASHC5 NCAPH TRIM75 MARF1
NDC80

Exact source: GO:0007143
